Muller cells, Retina
Homo sapiens, singleCellBase

Subtypes: Muller glia cells
Papers: Single-Cell RNA Sequencing in Human Retinal Degeneration Reveals Distinct Glial Cell Populations | A single-cell transcriptome atlas of the adult Human retina | Single-Cell Transcriptomic Comparison of Human Fetal Retina, hPSC-Derived Retinal Organoids, and Long-Term Retinal Cultures | Using Transcriptomic Analysis to Assess Double-Strand Break Repair Activity: Towards Precise in Vivo Genome Editing
Tissue: Retina

Markers, PMID 32069977 (3):
CRALBP1, NFKBAI, RLBP1

Markers, PMID 32069977 (3):
CRALBP1, RLBP1, NFKBAI

Markers, PMID 31436334 (1):
RLBP1

Markers, PMID 32023475 (2):
SLC1A3, RLBP1

Markers, PMID 32023475 (2):
RLBP1, SLC1A3

Markers, PMID 32085662 (5):
- APOE (apolipoprotein E)
- CLU (clusterin)
- AQP4 (aquaporin 4)
- RLBP1 (retinaldehyde binding protein 1)
- GLUL (glutamate-ammonia ligase)
